Organism: Mus musculus
Source: Alliance of Genome Resources disease annotations
Evidence codes: IEA electronic annotation

Associated genes (5):
- Hbb-b2 (hemoglobin, beta adult minor chain): implicated via orthology, IEA based on HBB (Hsa)
- Hbb-b1 (hemoglobin, beta adult major chain): implicated via orthology, IEA based on HBB (Hsa)
- Hbb-bt (hemoglobin, beta adult t chain): implicated via orthology, IEA based on HBB (Hsa)
- Hbb-bh2 (hemoglobin beta, bh2): implicated via orthology, IEA based on HBB (Hsa)
- Hbb-bs (hemoglobin, beta adult s chain): implicated via orthology, IEA based on HBB (Hsa)

Disease: mucormycosis
An opportunistic mycosis that results in fungal infection located in sinuses, located in brain, or located in lungs of immunocompromised people, has material basis in Mucorales molds.
Identifier: DOID:8485
Synonyms: disseminated mucormycosis; mucormycoses
Parent terms: is a opportunistic mycosis; is a Zygomycosis
